PMC8154993-41598 2021 90424 MOESM1 ESM.xls-Table S8-List Of Up- And Down-Regulated miRNAs A And Inversely Correlated Gene Targets B In Multiple Myeloma
Homo sapiens, Enrichr library Rummagene signatures

Study: PMC8154993
Set type: gene sets mined from supplementary tables of open-access papers
Resource: https://rummagene.com/

Labelled up (1270):
AKR1C4, TNFRSF17, BEX2, RPL19, LPCAT2, SLC29A1, PSMA1, HERPUD1, PROK2, TNFSF13B, GOLM2, RPL18A, GNAQ, CENPE, CEACAM6, CCNL1, GINS2, PRKAR2B, ENO1, KCNA2, STAB2, DYNLL1, RGS18, RAB3IL1, PARP4,
LEPR, ATRX, IL1R1, HSPA13, ATAD2B, RPL15, MYL12A, GTF2A1, RAB1A, DCTD, MRPL50, PLXDC2, GADD45B, RHCE, JUN, RPS23, FAM3C, LILRB1, RAPGEF2, ESM1, SPIC, TP53INP1, ATM, MYO6, HINT1,
A2M, ERN1, PABPC4, CNOT1, CKAP2, MMP9, IL4R, VPS51, TRIM69, ALDH1A1, AIG1, NT5C3B, SUCLG2, IDH2, PATJ, GAS7, CDC42BPA, AOAH, IGF1, GUSB, CDC7, MTRR, RPS3, WASF1, CCDC28B,
CP, HAUS6, SPAG4, EXO1, HHEX, EBF1, INPP4A, TMED10, SPCS3, TM9SF3, POLE2, LTF, BBC3, JCHAIN, MTDH, TMEM243, TUBA1C, MOXD1, GPBP1, SACM1L, NRIP3, NME2, COG6, AK4, RPL4,
SURF4, METAP2, PRDX4, RILP, DNAJB5, TPGS2, TAP1, REL, ALG8, ESCO2, CYP4F3, RALGPS2, SLC41A2, SPC24, BUB3, CD226, GPHRB, TRIM6, SGO1, OS9, DNAAF11, CDC20, COTL1, CHI3L1, MYB,
OXR1, NOC3L, PPA1, CDKN1A, SPTLC2, RPL39, HSP90AB3P, FCRLA, NRAS, TAPBPL, RNF217, CYB561, SEC23B, PDE4A, SETBP1, TST, LIN7A, ARHGAP22, ORC3, RAB32, ZCCHC2, SSR3, UQCRC2, CXCL3, FBXO2,
ANAPC16, BLOC1S5, DEPDC1, SLIRP, HSD17B12, AIM2, TRAM2, RB1, ART4, ATAD5, SYT1, CPNE5, SEC61A1, PDGFRA, STEAP4, HPR, HIGD2B, ARRDC3, EXOSC8, EEF1D, IQCB1, MIMS2, KPNA2, B3GNT5, FYN,
SCAMP5, ATF3, OSBP2, PNOC, ARHGAP42, RPS25, AQP3, CDV3, MEF2C, UFL1, ATF7IP2, VOPP1, OGT, HAX1, H1-5, SLA, SUPT20H, GRAMD1B, LILRA2, ATP2A2, LIMA1, KCNH2, LYZ, MORF4L2, GPSM1,
PSMA6, SCIMP, PPM1K, MKI67, SP140, UBAC1, DPAGT1, MANEAL, PDIA4, IL1RAP, COX6C, ITGA6, TAC3, ABCA13, HARS1, ZNF383, POU6F1, TMEM59, COPA, GCA, CFL2, RPL3, TPX2, MIS18A, LCP2,
TMBIM6, NFKBIA, CST7, UXT, MX1, CD24, SLC33A1, PDIA6, IDE, MINPP1, POLR2H, RPS3A, P4HB, DKK1, PSMB3, GRTP1, RFC3, UBA52, SLC2A14, RACGAP1, RRAGD, RIC1, ARMCX3, IL18, C2CD5,
PRELID1, BTG2, HDC, ERMAP, EMC4, TTK, MLLT3, TMEM217B, CDKN2A, ZC3H6, YKT6, GPR183, PGM3, SSR4, HDLBP, CYTIP, DEK, GNAI1, CD274, PTPN12, PRKCZ, MAN2A1, IRF2, H2AC4, CHD9,
ZNF706, MPL, SLC43A3, ATF6, SHMT2, MNDA, CD79A, SLPI, OBSL1, MAN1A1, NSF, SLC25A46, ERGIC3, MBP, LILRB5, BTBD3, OSTC, SPTLC1, ADAR, HIP1, EEIG1, MX2, RCN1, FHL2, HPRT1,
GLCCI1, PSAT1, RNASET2, ASXL2, PREPL, CKS2, AHR, EIF2AK3, LMAN1, UROD, PRKD2, B4GALT3, SNCA, PSTPIP2, PDE3B, LPGAT1, REEP5, ST6GALNAC1, PTGES3, RPL7A, PTGR1, CCL3L3, SEC23IP, AGFG2, ARF1,
MAGED2, EEF1A2, NFE2L1, BCL7A, STX5, RPL30, ST3GAL5, CAPS2, COX7A2, SLC38A1, TMC7, YIPF5, WFDC1, CSGALNACT1, GOLPH3L, CENPU, EFS, FRY, AFTPH, ESD, KIF11, HYOU1, SERPINF1, ARPP21, ISCU,
IFNAR2, PARPBP, SLC6A8, NCOA3, EEF1A1P5, NOMO1, KDELR2, HSPA5, ASAP2, POLQ, TBCEL, ZNF493, JAGN1, BTF3, GADD45A, CDCA3, RPS27, SMIM7, MEI1, ELOF1, SP140L, LDHB, PLA2G7, NEU1, COXFA4,
RABGGTB, ZNF618, MPP1, RPS11, MMP8, GPR65, NME1-NME2, BTAF1, WDR6, TAL1, CENPV, NR4A3, SYCP2, IARS1, PSG6, SPCS1, ZNF585A, CABLES1, ATP6V0E1, HSP90AB1, CMAS, SMOC1, TPM1, YBEY, CDC42EP4,
ITPR3, CCDC117, DNAJC10, TFDP1, PTPN22, TGDS, GMPS, EIF3M, EPB41L1, FRZB, AURKB, GANAB, C5AR1, MAPK13, ATP7B, PHACTR2, SLC1A4, TRMT1L, NDUFV1, EVI2B, TRIM59, DSCC1, SESN3, IFITM1, FBXO10,
EIF3K, BAALC, IFNAR1, EIF5, SLC39A7, UBE2H, DST, RAB14, SLC35B1, MPHOSPH8, PARP9, PRSS16, PLAAT3, RHOH, DYRK3, PMP22, SACK1F, COX7C, TMEM258, ZNF585B, HNRNPH1, PSG3, YES1, SLC39A9, CD96,
EEF1B2, TICRR, MYO1F, EIF3H, ZNF438, UFM1, ALDH1A3, LILRA4, FZD6, USP15, ANXA3, DUSP1, DYSF, FLT3, RPLP0P6, CCDC85C, ARNT2, ELL2, SPRR1A, CREB3L2, DNAJB11, NME4, UQCRQ, PCED1B, HYKK,
TIMMDC1, EI24, ITGA4, VCP, NOMO3, STT3A, WIPI1, FBXW7, CCT7, S100A9, TBL1XR1, ASS1, MPP7, RPS7, FGFR1, PJA2, ZNF217, GRK3, CCNG1, OLFML3, DNAJA4, ACADM, CCL3, TFR2, ANKRD28,
SYVN1, RPLP1, PNMT, CXCL12, KIF4A, GPR137B, DPP7, KCNK5, ABCD3, ERLIN1, SLC5A3, TXNDC15, DENND4C, PTPRE, COL23A1, LILRA1, CDK5RAP3, PTX3, BLZF1, SLC40A1, RPS20, COPS2, LYST, IDH3A, UBE2J1,
CENPK, SGMS2, HADH, COX14, RTTN, CIRBP, ENTPD4, PSME2, KALRN, PMM2, BICD1, FICD, RPL8, NFKBIZ, TPD52, ELL3, CLPTM1L, TUBB2A, KATNAL1, MEST, CDC25C, FCGR2C, NDUFS5, ST6GAL1, CCT6A,
CYYR1, VDR, UAP1, PRCP, H3-5, SLC38A2, FCGR2B, MCM3, RPS14, RPS4X, COPG1, SDC1, DNAJC1, NUF2, LCN2, NUDT1, MSH6, CD38, NADK2, EEF1A1, BTLA, PARM1, TXNIP, SEC63, MCM6,
ALDH18A1, ADD2, COX5A, DMXL2, ST8SIA4, HMGB2, TM9SF1, HPS4, CNKSR3, SERPINB2, IGBP1, XPOT, TEX30, EIF3I, RPL14, EXOC1, RHOB, IL1A, TIMELESS, MNS1, VCAM1, SEL1L, ILF2, RPL35A, MAPRE2,
MRPL3, LSR, CSNK1A1, KIF13A, CLIC4, COPZ1, PSMB7, GBF1, NOMO2, LAMP3, SLC39A8, CXCL1, CNBP, CCL20, CCL18, EIF1AY, SLC1A5, TPM4, VRK1, DENND5A, RPL37A, IRF9, PCDHB12, SYNRG, FKBP14,
NREP, TRIP11, FAM174A, CTSH, UBXN4, TRAM1, FBN2, TJP1, PARP14, CAV1, RRBP1, ARL2, WDR89, BMP6, CNRIP1, EMC7, ANKRD22, RPL34, CPA3, VAT1, SMIM24, NRIP1, ARPP19, RPS15A, TMEM147,
ITGAX, ELOVL6, ERGIC2, ITGB2, APAF1, NDUFB4, ACP3, AKR1C1, ARRB2, PSMD14, TNFRSF21, RPN1, NHLRC2, ROCK2, EREG, XK, GAS6, LSAMP, AKR1C2, PIGM, RNF152, SEC24D, RAB7B, STAT2, CEACAM1,
DNAJB9, CA1, EIF4A2, EEF2, LMNA, EIF1AX, TLR2, MBOAT2, DUSP10, CYB5R2, ZMPSTE24, SLAMF7, MME, ETFA, FUT1, DUSP5, GBA2, SRPRB, SLC14A1, LILRB2, IRF1, HLA-DQA1, ATP8B2, ISG20, BAHCC1,
DLGAP5, RNF125, ZFP62, RPLP2, LMBRD1, PSMA4, CANX, COX7A2P2, SESN2, HEBP1, FNBP1L, RPS28, SLC2A4, NARS1, SSPN, ST3GAL6, SSR2, BMP8B, OSBPL3, RPS13, PRDM1, SLC25A36, YARS1, MCL1, DEFB1,
RAB36, SLC27A2, CDCA4, RPL36A, PYGL, MRPL24, DHPS, HMGA2, ZYX, CPM, ODC1, RPS27L, SMAD5, SRI, CAT, UBE2G1, BORA, MPC2, TNFAIP6, STEAP3, PARVG, MOSPD2, SF3B1, SUMF2, TFRC,
HIGD2A, SCHIP1, IDS, IGBP1C, PSG7, MAGT1, DDB1, LAMC1, GAS2L3, FZD3, HES6, DENND5B, SLC16A9, MAN1A2, FNDC3B, ITGA8, NME2P1, KLF2, RPL18, MAP3K10, RRM1, GXYLT2, RPS19, MIA3, RAD51AP1,
TAF7, RPS5, BCAP31, PRDX2, ARCN1, SND1, SERHL2, CLINT1, ANGPT1, RPS16, ANLN, METTL5, S100A3, FANCD2, MTHFD2, IFRD1, CDK1, GNG11, RPL36AL, EIF3CL, BIVM, C3AR1, SIGMAR1, VCAN, SAR1B,
PCMTD1, NBEA, NCEH1, ATRAID, RNF122, ATP1B2, CSTA, HSP90B1, TXNDC11, STRBP, RCBTB2, PLAUR, TMSB10, CD36, SHTN1, ANXA2, NME1, SLC22A15, ZNRF1, PSG9, LILRA3, PYHIN1, PXK, COX6B1, TLR4,
DDX5, CHMP2A, NEURL1B, RIBC2, TMEM109, POGLUT2, PSG1, BEX1, HIPK2, CAPN2, RARRES2, KYNU, GASK1B, EIF1, DDX47, BUB1, CD4, BAZ1A, SLC1A3, LILRA6, ASNS, APOC1, NRGN, CHAF1A, TRMT112,
ORC1, SLC22A4, CEACAM5, G0S2, CFLAR, UBC, FBXO7, LRFN3, PAIP2, HOXA10, RHD, EIF3C, LTN1, EDF1, DERL2, PLK1, PARP1, DIPK1A, ATP2B4, PSG4, YPEL5, SRP68, RPL32, CYP1B1, DOCK10,
AUNIP, CXCL2, PMEPA1, GNG2, PLEK2, DERL1, RFC5, RPL11, RAD54B, DDOST, MSH2, STRIP2, EZR, TRPS1, HEXIM2, STRADB, KCNN3, AKR1C3, SPIN4, ZNF521, SPA17, KLHL6, CRIM1, SLFN11, TRAK2,
LYSMD3, CRYZ, HLA-DQA2, TSPAN3, TSPAN31, TMEM156, EPM2AIP1, RAD54L, ENG, SUPT16H, MEX3A, ITM2C, KIF26A, CDA, PPIB, ENTPD7, PRKD3, CYBRD1, HEMGN, AUP1, NDUFAF1, ZFAND5, MACROH2A1, PNKD, CEP152,
SERP1, FCGR2A, B2M, NAXE, COPS6, BRCA1, KRCC1, NOL3, RILPL2, GLRX, PSG8, TROAP, ZFAND1, USF1, CASP1, KIF15, FOXO3, NEB, TENT5C, TUBB, ATP5F1A, EEF1G, EHD4, TUBAL3, TMED4,
HGF, ANXA2P2, GJB6, CA2, NFIA, SP100, CPEB4, TSC22D3, HMOX1, GCLC, HMMR, ASB9, RNF182, SEC11C, DMTN, SLC16A1, ARHGEF10, ETS2, KLRD1, CD68, MMADHC, FCHSD2, CIT, PLK4, TMEM217,
GPRC5D, SUB1, GNL3, SKIC3, KLHDC2, MAP4K3, CD81, POLD1, DDX24, ARRB1, TC2N, BHLHE41, SACK1D, SPAG5, HSP90B2P, SIRPB1, PTP4A3, SELENOT, SLC25A23, MARCHF6, TFDP3, IKZF3, COPB1, LAP3, VDAC1,
ERCC6L, HLA-DMA, AK1, RACK1, NOP58, ERI2, DERL3, SLFN13, HSPA8, CEACAM7, ZNF322, CTSE, FZD5, PIM2, SLC2A3, ABCB1, NDUFB5, NTN1, DOCK5, SDC4, OLR1, IRF4, CENPF, ACTN1, SF3B3,
STT3B, PRKCH, GPSM2, CEP97, F13A1, CCL3L1, JUND, HP, BET1, NDUFA1, PPP6C, PAOX, CHL1, GCC2, NPW, MYO1D, PCDHB11, PAIP2B, SYNE1, SRPRA, CYFIP2, MAML3, SCRN1, TNC, PSEN2,
CKAP2L, ALG9, GPHRA, YIF1A, ANPEP, NRXN2, HNMT, PRDX5, SERTAD1, GLDN, NDC80, ITGAM, DEPTOR, IFITM3, RIN3, MCM4, GLIPR2, SORL1, LENG8, PELI1, CALU, STAR, YIPF3, SEC14L1, SNRPE,
ZNRD2, SKAP2, UBALD2, NMNAT3, PIWIL4, ZNF600, SLC46A3, TMED2, CCT8, VCL, PPP1CC, IL6ST, STAT1, SAMHD1, RPLP0, NANS, SLC7A1, CHST15, PERP, CKAP4, RPL10A, EIF2S1, PLPP4, MIB1, TGM2,
SERINC1, ITGA3, LRIF1, HBEGF, BUB1B, TOP2A, XBP1, GRB10, SLC25A37, MCM7, HMCES, RAB27B, SLC28A3, E2F8, ATP5F1B, UHRF1, PECAM1, PTGER4, SLC10A4, PSMB4, RPSA, VANGL1, ACADVL, PELI2, CD84,
TSLIG3A, STARD7, SULT1B1, SLC25A4, PHF1, RFC4, TMOD1, RNASE6, VPS36, KIF20B, TXN, IL7R, IGF2, PCNA, HMBS, CHRDL1, RPL38, LDHA, NR4A2, CLDND1, ITGA5, GNG7, GPD2, HEY2, CXXC4,
PHC3, LRRN1, AK4P3, WDHD1, PTGER2, IRAK3, H3-3A, OLFM4, PHGDH, BMP8A, CEP170B, EMC2, SIRPG, ABCE1, P2RY1, LPL, RPL7, BLNK, ESPL1, CCNB2, CREB3, MRPL53, ERGIC1, KIF20A, RPS6,
RPSA2, SSR1, ANAPC13, RPS15, B3GALNT1, HOOK1, CYTL1, HNRNPA3, ARPC5L, POU2AF1, DENND1B, KIAA0040, PTK2, RPS18, LMNB1, ARF4, GLRX5, XRN1, TCTN3, NDNF, RCC2, CD48, SLC3A2, GLO1, MTFR2,
H2AC8, CUTA, CYSLTR1, RAG1, RPL37AP8, MSANTD4, YBX2, SRSF3, LHFPL2, GFPT1, TIFA, RPL9, CD180, MCTP1, NLRP3, LAPTM4A, TSPAN2, HSPA1A, ZNF385A, TONSL, HBQ1, CADPS2, SERHL, ABCG2, CLK1,
OSBPL10, SERPINB1, ZEB2, MLEC, EPRS1, WDR83OS, ZNF275, MAPKAPK2, WFS1, TRANK1, IGF2BP2, HOXA9, TMSB4X, RSPRY1, CCNA2, RPL27, NCF2, NEFH, RPL12, SGK1, EGR1, VAT1L, KLF6, EIF3L, KIF4B,
NCAPD2, FABP4, H1-10, RABAC1, OBI1, MAMDC2, ASPM, ZNF260, TMCO1, FAABTP, UFC1, TMEM205, TMCC3, GNAS, RPS8, MYL12B, CCNC, LPIN1, GLT8D1, SYTL4
